Tec
Mus musculus, miEAA, miRTarBase mature

microRNAs (4):
mmu-miR-338-5p, mmu-miR-539-3p, mmu-miR-381-3p, mmu-miR-669f-3p
